Mood swings 1920
Homo sapiens, Enrichr library UK Biobank GWAS v1

Set type: genes mapped to variants associated with a trait
Resource: https://www.ukbiobank.ac.uk/tag/gwas/

Genes (55):
AGO2, ARHGAP15, ARHGAP27, BLK, CELF1, CELF4, CLDN23, CNKSR2, CRHR1, CXXC4, DCAF12L2, DCC, DRD2, ELAVL2, EPHB1, ERBB4, ERICH3, EYS, FBXO31, FXYD1, GNG12, HIVEP2, HS6ST2, HTR4, KANSL1,
KHDRBS3, LAMB2, LINGO1, LRP1B, MAD1L1, MAP1LC3B, METTL15, MSRA, NEGR1, NR3C2, OR2H2, PCDH17, PCDH9, PLCL1, PSMD7, PTPRD, QRICH1, RBFOX1, RBX1, SORCS3, SOX6, STK24, TCF4, TLR4, TMEM106B,
TMEM120B, TNRC6A, TYRP1, WNT3, YLPM1
